Set: SW1573
Species: Homo sapiens
Database: Harmonizome dataset CCLE Cell Line Gene CNV Profiles
Set type: cell line
Association: gene-cell line associations by copy number variation of gene across cell lines
Measurement: copy number variation by microarray

High copy number (722):
TRABD2A, TMSB10, KCMF1, ONECUT3, MAGEB1, BHMT, MAGEB4, MAGEB2, MAGEB3, DMGDH, BHMT2, MIR5003, TCF7L1, ACTG1P4, LILRA6, AMY2B, DCAF8L1, PPP4R3C, MCEE, MAGEB10, DCAF8L2, VENTXP1, ATXN7L3B, SCARNA23, RYR2,
YY2, CBLL2, DDX53, MAGEB6, MAGEB18, PCYT1B, PDK3, SUPT20HL1, POLA1, ARX, NEGR1, FAM66E, KLHL34, PHEX-AS1, MBTPS2, SMPX, PTCHD1, EIF2S3, ZFX-AS1, SUPT20HL2, PSG8, LOC100288814, CNKSR2, PHEX, KLRC2,
PRDX4, ZFX, FAM9A, FAM9B, ZNF705B, HCCS, CLCN4, SHROOM2, LRRCC1, CXorf58, SMS, ACOT9, KLHL15, VCX2, GPR143, APOO, AMELX, MIR651, MIR548AJ2, POU6F2, CENPK, PPWD1, RGS7BP, HNRNPA1P33, DOCK8,
LINC01203, GLRA2, NPY4R, VCX3B, ANOS1, TBL1X, CTSLP2, SAT1, SNORA47, ZBED3, AGGF1, CRHBP, MSL3, MIR4767, ATXN3L, ENC1, SREK1, RPS6KA3, SCARNA9L, EIF1AX, ZNF366, RNF180, BEND2, KGD4, RAI2,
SCML1, EGFL6, SREK1IP1, BDP1, LOC100289650, TLR7, FAM9C, TMSB4X, GEMIN8, FANCB, MOSPD2, MIR4804, TNPO1, MIR4803, MAP1B, PTCD2, MRPS27, F2R, NCRUPAR, S100Z, F2RL2, OTP, ZBED3-AS1, TBCA, TRAPPC13,
TRIM23, SCAMP1, WWC3, GS1-600G8.3, LHFPL2, GFM2, NSA2, BTF3, FOXD1, LOC100303749, HTR1A, MAP7D2, MIR23C, LOC729609, BCLAF3, VCX, SHISAL2B, ARRDC3, ARRDC3-AS1, SLF1, PIK3R1, SLC30A5, PMCHL2, CENPH, CCNB1,
PSG10P, TCEANC, SCML2, TLR8, TLR8-AS1, POLR3G, LYSMD3, MBLAC2, MCCC2, WDR41, PDE8B, PRPS2, ASB9, PIGA, ASB11, VEGFD, CCDC125, TAF9, RAD17, F2RL1, SGTB, GCNT4, RS1, CDKL5, TMEM171,
SH3KBP1, PDHA1, FAM169A, ANKRA2, UTP15, TMEM174, DIMT1, LRRC70, PARG, POC5, POLK, PARGP1, CETN3, POU5F2, CWC27, MID1, LINC00842, CDK7, MIR2277, TRAPPC2, RAB9A, OFD1, NR2F1, ADAMTS6, NR2F1-AS1,
ADGRG2, PPEF1, PHKA2, PHKA2-AS1, FAM81B, RFESD, GPR150, MIR3660, BMX, CLTRN, INE2, CA5B, AP1S2, ZRSR2, MIR9-2, MIR4280, CCNH, TMEM161B-DT, RASA1, TMEM161B, CD180, NLN, SNORD138, COX7C, ARSB,
SYT15, AP3B1, LINC01554, SPATA9, GLRX, RHOBTB3, PUDP, PNPLA4, GPRIN2, TENT2, MAP3K15, CARTPT, CMYA5, KIF2A, IPO11, ELL2, ERAP2, ERBIN, ERAP1, CAST, MIR4768, GPM6B, VCX3A, MIR4770, NLGN4X,
RIOK2, LIX1, MARVELD2, ANKRD31, ARHGEF28, ARSK, ACE2, GRPR, LNPEP, MIR9-2HG, FCHO2, PCSK1, SCARNA18, MIR3977, TMEM167A, XRCC4, STS, KIAA0825, JMY, HOMER1, MTX3, THBS4, TSSK1B, YTHDC2, NHS,
MIR583, RGMB-AS1, SKIC3, SMIM15, HMGCR, MEF2C, HAPLN1, VCAN, ACOT12, CA5BP1, RPS23, NBPF22P, MCTP1, C5orf24, CAMLG, DDX46, ACTG2, DUSP11, TPRKB, STAMBP, C2orf78, ERCC8, DGUOK, CATSPER3, TET3,
MTHFD2, MOB1A, BOLA3-DT, BOLA3, MIR4461, TXNDC15, PCBD2, REPS2, PITX1, SMAD5-AS1, ZCCHC9, SLC25A48, IL9, LOC340074, HEXB, SERINC5, MACROH2A1, ANKRD34B, ZFYVE16, FAM151B, FAM174A, LOC644936, CRSP8P, HK2, SEMA4F,
TACR1, ATG10, SEC24A, POLE4, EGR4, PCGF1, LBX2, LBX2-AS1, TLX2, WBP1, DQX1, MRPL53, CCDC142, TTC31, MOGS, ADGRV1, C2orf81, RTKN, INO80B-WBP1, WDR54, INO80B, RAB11FIP5, LOC654342, CSF2, IL3,
ACSL6, P4HA2, TSLP, RGMB, DOK1, M1AP, MIR1289-2, LOC100133050, FSTL4, LOC389332, ATP6AP1L, ST8SIA4, LOC100289230, CHD1, REEP5, GAPT, ARHGAP6, KCNN2, CXCL14, NEUROG1, MINAR2, RBBP7, MIR548AX, S100G, TXLNG,
LOXL3, AUP1, HTRA2, TMED7-TICAM2, TICAM2, TMED7, FEM1C, SRP19, LINC03122, FER, VTRNA2-1, RASGRF2, LINC01023, EPB41L4A-AS2, TGFBI, LINC02900, DCANP1, TIFAB, MTRNR2L2, DHFR, STARD4, MIR5000, PART1, FAM90A1, FAM86FP,
EMX1, CERT1, CCT7, FBXO41, DCTN1, DCTN1-AS1, SLC4A5, LECT2, SLCO4C1, SLC25A46, SLCO6A1, SPR, SMYD5, NOTO, PRADC1, MIR3936HG, MIR3936, DYSF, ZNF638, PDLIM4, SLC22A4, GIN1, FNIP1, PPIP5K2, RAPGEF6,
HSPA4, EPB41L4A-AS1, SNORA13, UBE2B, CDKL3, SMAD5, MIR3661, DCP2, IQGAP2, ADAMTS19, EDIL3, MIR4633, MIR4460, NUDT12, ISOC1, NREP-AS1, CTPS2, MSH3, IL4, IL13, CCNI2, SEPTIN8, SKP1, VDAC1, C5orf15,
KIF3A, PPP2CA, ELOVL7, EVA1A, PLK2, ARB2A, HSD17B4, MIR874, CCDC112, PGGT1B, SFXN5, CHIAP2, ALMS1, FBXL21P, SLC22A5, IL5, AFF4, LEAP2, GDF9, SOWAHA, SHROOM1, UQCRQ, HINT1, LYRM7, CYP26B1,
DTWD2, CDC42SE2, TMEM232, FRMPD4, ZCCHC10, TRPC7, ZSWIM6, NAT8, LOC100289673, MAN2A1, SPOCK1, FAM170A, EPB41L4A, JADE2, PAM, PJA2, SLC27A6, MACIR, MYOT, NPY6RP, TCF7, PTCHD1-AS, STARD4-AS1, NREP, HNRNPA0,
DEPDC1B, RAD50, KLHL3, SPZ1, CHSY3, TNFAIP8, APC, SSBP2, SEMA6A, XTBD1, IRF1, CARINH, MPHOSPH10, PAIP2B, SNCAIP-AS3, WDR36, ATP11A, PRRC1, SAR1B, ARL14EPL, WNT8A, GFRA3, FAM53C, FAM13B, CDC25C,
PHAX, PKD2L2, PRR16, SPMIP10, CTXN3, SYAP1, CDO1, ATG12, LOC642929, NDUFAF2, REEP2, CKMT2, CKMT2-AS1, FTMT, CAMK4, LOC100505841, LOC389906, ZNF474, PPIC, DMXL1, PRDM6, FBXL17, SNCAIP, SRFBP1, SNX24,
GCFC2, PIR-FIGF, PIR, MEGF10, CDC23, KIF20A, LVRN, LMNB1, C5orf63, MARCHF3, BRD8, GRAMD2B, GGT8P, ALDH7A1, MIER3, LOX, SETD9, CEP120, SNX2, LINC00992, EGR1, RAB9BP1, DDX4, CSNK1G3, DNAAF10,
PNO1, FBN2, SNAR-H, MAST4, NME5, NCAPG2, MCC, IL6ST, ACTBL2, AXDND1, EHD3, BMP10, C1D, ARHGAP25, XDH, PLEK, CNRIP1, PROKR1, PPP3R1, ETF1, CAPN13, SNORD63, HSPA9, SLC12A2, SNHG4,
SNORA74A, SOAT1, KIF26B, AP3S1, IL31RA, SNORA36C, DRC8, NFU1, LOC100133920, GFPT1, FBXO48, SLC12A2-DT, LRRTM2, GKN2, MIR3126, SLC38A9, MAP3K1, ESM1, GZMA, ZNF608, TRMT61B, ANKRD55, MYADML, GPBP1, CD8A,
CAPN14, CD8B, GALNT14, ANTXR1, GKN1, ETAA1, CTNNA1, MEIS1-AS3, MIR4778, ECSCR, STING1, EXOC6B, MRPL19, PAIP2, GZMK, UBE2D2, GPX8, CDC20B, MIR449C, MIR449A, MIR449B, TSLIG3A, MATR3, SIL1, MTREX,
LOC100505716, FOSL2, EFNA5, TGFA, NUDCD2, CCNG1, ANKRD53, OR7E91P, TEX261, CD207, CLEC4F, ATP6V1B1, FIGLA, SNRNP27, NAT8B, MIR5687, RNF138P1, PLPP1, AAK1, CCNO, MCIDAS, CD14, CXXC5, IK, LOC644838,
NDUFA2, TMCO6, DND1, MIR3655, WDR55, VTRNA1-2, VTRNA1-1, ZMAT2, VTRNA1-3, HARS2, HARS1, COX6A1, TRIAP1, LOC100288911, DNAJC18, SLC23A1, MZB1, PROB1, SPATA24, DPY30, REG1B, MIR4263, REG3G, NLRC4, YIPF4,
SLC30A6, BABAM2-AS1, DHX29, SRD5A2, PPP1CB, PCARE, MIR4765, DNMT3A, FEZ2, LOC100271832, GPATCH11, HEATR5B, CLIP4, HMMR, IGIP, VAX2, MAT2B, ARSL, ADD2, CDC42EP3, MXD1, ASPRV1

Low copy number (1534):
ATRNL1, DGCR5, DGCR6, NIPSNAP1, STK32C, SERHL, RRP7A, LINC01630, FGF13, JRKL-AS1, PDLIM5, SPATA21, KCNQ3, MST1P2, MIR504, FGF13-AS1, RBMX, SNORD61, FHL1, GPR101, MAP7D3, ADGRG4, ARHGEF6, BRS3, CD40LG,
MIR934, HTATSF1, CXorf66, MIR505, SRD5A1P1, CROCCP2, INTS6L, PRODH, SMIM10L2A, ZNF449, SMIM10L2B, ETDB, CNTNAP3B, OR13H1, IGSF1, RAB33A, ENOX2, ZDHHC9, GPR119, UTP14A, SLC25A14, RBMX2, IL13RA2, LUZP4, SNORA35,
MIR1912, MIR1911, MIR1298, MIR448, MIR764, MIR1264, BEX5, RAB40A, NXF4, GPRASP2, TCEAL3, TCEAL1, TCEAL6, TCEAL4, IL13RA1, ZCCHC12, SLC25A5-AS1, LONRF3, PGRMC1, SLC25A5, MIR1277, CT83, SLC6A14, AGTR2, ZNF714,
ZNF431, CSMD3, CT45A6, ZIC3, MMGT1, SLC9A6, LINC00892, TSPAN5, MIR4329, ZNF75D, CT55, SMIM10, RTL8B, RTL8A, RTL8C, PLAC1, LINC00629, MIR450A1, MIR450A2, MIR424, MIR503, MIR450B, MIR542, MIR503HG, PHF6,
HPRT1, RAP2C, STK26, BCORL1, APLN, XPNPEP2, ZNF280C, AIFM1, SASH3, SMARCA1, ARHGAP36, THOC2, TMEM255A, UPF3B, ZBTB33, RHOXF1, RNF113A, NKAP, NKAPP1, SOWAHD, RPL39, SNORA69, RADX, LINC00630, PSMD10,
TMEM31, RIPPLY1, PRR32, RAB40AL, TAF7L, DNAAF6, LOC729911, RPL36A-HNRNPH2, TRMT2B, DCAF12L1, ARMCX6, ARMCX5, ARMCX4, ARMCX3, ARMCX2, ARMCX1, TMSB15A, ALG13, HNRNPH2, GPRASP1, CENPI, PRPS1, TRPC5OS, TIMM8A, TMEM35A,
TBC1D8B, MORF4L2-AS1, BTK, ZMAT1, RPL36A, PWWP3B, GLA, MORF4L2, RBM41, ARMCX5-GPRASP2, GPRASP3, CAPN6, ATXN2, CEP95, NBPF1, ANK1, SAGE1, VGLL1, MIR548G, AMOT, PABIR2, PABIR3, MOSPD1, CCDC160, MIR18B,
MIR92A2, MIR106A, MIR363, MIR20B, MIR19B2, TFDP3, HS6ST2-AS1, USP26, MBNL3, PLS3, STEEP1, LAMP2, UBE2A, NDUFA1, ATP1B4, MIR766, CUL4B, CT47A7, CT47A4, CT47A3, CT47A2, CT47A1, CT47A9, CT47A8, GLUD2,
CT47B1, CT47A6, CT47A5, CT47A12, CT47A11, CT47A10, BEX4, BEX2, BEX3, DCX, SH2D1A, RTL9, AMMECR1, TCEAL9, RNF128, SERTM2, TCEAL2, TCEAL7, TCEAL5, TCEAL8, KCNE5, TSC22D3, NXT2, ESX1, TEX13B,
COL4A6, COL4A5, CRIPTO3, SNORD96B, VSIG1, XIAP, KLHL13, SMURF2, DCBLD2, EYA1, MCF2, ME2, GPC4, GUCY1A2, ELF4, RBMXL3, MCTS1, C1GALT1C1, AKAP14, SEPTIN6, NKRF, MORC4, H2BW2, BEX1, ZCCHC18,
LOC286437, SLC25A53, TMSB15B, NXF5, FAM199X, LOC100129520, PLP1, DRP2, IRS4, CLDN2, TRPC5, GLP1R, KIAA1210, WDR44, MEX3C, GSTTP2, ELAC1, USP15, FRMD7, DCAF12L2, TAFA1, NUP62CL, ATG4A, GLRA4, GUCY2F,
RAB9B, ACSL4, SCAF11, DCC, DOCK11, SLC25A43, UPK1A, UPK1A-AS1, ETV2, ZBTB32, COX6B1, TMEM147, LOC100506469, GAPDHS, ATP4A, HAUS5, RBM42, PROSER3, LIN37, ARHGAP33, PRODH2, HSPB6, U2AF1L4, PSENEN, IGFLR1,
F9, LHFPL1, GPC3, CDKN2A-AS1, NRK, NXF3, CHRDL1, MIR3978, RTL4, SPATA31A6, WDR87, ZNF781, LOC644554, ZFP30, ZNF607, ZNF540, ZNF571-AS1, ZNF571, ZNF573, ZNF569, NF2, LOC284412, B3GAT1-DT, LOC649352, WNK1,
LRFN3, POLR2I, WDR62, NPHS1, HCST, KMT2B, TYROBP, TBCB, COX7A1, ZNF565, ZNF146, ZNF527, F2RL3, SIN3B, ZNF875, HAMP, USF2, LSR, CT45A5, ATP11C, DEFB109A, TSLIG3C, SPRED3, RASGRP4, GGN,
PSMD8, LOC440117, FFAR2, TMEM164, ACTRT1, IFI30, PIK3R2, SBSN, KRTDAP, DMKN, MIR3188, JUND, LRRC25, MIR3189, GDF15, PGPEP1, LSM4, RPL18A, JAK3, SNORA68, KCNN1, DPF1, ARRDC2, IL12RB1, MAP1S,
UNC13A, WIZ, MIR1470, RASAL3, PGLYRP2, ZNF793, ZNF570, TEKTL1, OR7A5, OR7A10, OR7C1, OR7A17, CASP14, SLC1A6, ZNF333, CYP4F3, OR7C2, CYP4F22, OR10H5, CYP4F24P, OR10H3, OR10H4, THAP8, CLIP3, ALKBH6,
SDHAF1, NFKBID, APLP1, KIRREL2, CAPNS1, OR10H1, UCA1, LINC00905, LINC00661, HAUS8, FAM187B, HPN, FXYD3, SCN1B, FXYD7, FXYD1, LGI4, ZNF792, GRAMD1A, HPN-AS1, NOTCH3, ZNF383, PPP1R14A, SPINT2, CHERP,
C19orf44, WT1-AS, KCNK6, YIF1B, C19orf33, CATSPERG, DNASE2, HS6ST2, FIRRE, MVB12A, BST2, NXNL1, LOC100128682, SNORD41, MID2, TEX13A, PLVAP, PAK3, SERPINA7, NR2F6, OCEL1, MPV17L2, USE1, JUNB, DDA1,
GTPBP3, MRPL34, ANO8, KLF1, SYCE2, GCDH, PGLS, SLC27A1, USHBP1, ANKLE1, BABAM1, ABHD8, LOC644189, RTBDN, RNASEH2A, PRDX2, MAST1, GET3, TRIR, HOOK2, BEST2, FAM32A, RAB8A, CIB3, HSH2D,
INSL3, B3GNT3, IQCN, LOC729966, MIR639, SSBP4, ISYNA1, DNAJB1, CCDC124, FCHO1, SLC5A5, ZNF850, MAST3, PALM3, DCAF15, PODNL1, IL27RA, RLN3, BRME1, CC2D1A, HOMER3, DDX49, COPE, NIBAN3, IER2,
STX10, NACC1, LYL1, TRMT1, FAM66A, OR1I1, CYP4F8, HACL2, SYDE1, SYNE4, SMIM7, ZNF790, MIR5196, LOC390705, UBFD1, FXYD5, EPHX3, BRD4, TPM4, GIPC1, PTGER1, HTR2C, SCGB1B2P, SCGB2B2, WTIP,
CALR3, ADGRE5, DDX39A, EPS15L1, MDC1, TUBB, FLOT1, IER3, NRM, PPP1R18, C6orf136, DHX16, ATAT1, LOC400685, ZNF599, ZNF181, ZNF302, KCTD15, COMP, TMEM221, UBA52, REX1BD, TMEM59L, FKBP8, KXD1,
CRLF1, GADD45GIP1, RAD23A, DAND5, RAB3A, ELL, FARSA, FBXW9, CALR, DHPS, MAN2B1, WDR83, WDR83OS, C18orf61, TNPO2, KLF2, NDUFB7, CLEC17A, RFX1, ZNF567, ADGRL1, LOC100507373, ASF1B, SAMD1, PRKACA,
LOC113230, LOC728752, ZNF566, MIR181D, MIR181C, MIR24-2, MIR27A, NANOS3, MIR23AHG, MIR23A, MRI1, C19orf53, YJU2B, ZSWIM4, ZNF529, ZNF382, COLGALT1, ZNF260, NR2C2AP, RFXANK, CACNA1A, HAPLN4, NCAN, TM6SF2, SUGP2,
TMEM161A, MEF2B, BORCS8, ERN2, BORCS8-MEF2B, ZNF790-AS1, NWD1, LOC391322, GSTT1, CD22, CPAMD8, LINC00904, NDUFAB1, ZNF30, ZNF585B, ZNF585A, CDKN2A, PDCD2L, UBA2, GPI, GARRE1, PKN1, SFTA2, VARS2, MIR4640,
DDR1, SCGB2B3P, GTF2H4, MUC21, KLHL26, FFAR1, ZNF791, CRTC1, ZNF564, STAG2, PDE4C, CERS1, GDF1, AP1M1, ADGRE3, ZNF442, ZNF799, PALB2, PLK1, DCTN5, NFIX, ARMC6, ADGRE2, ZNF345, TMEM38A,
OR10H2, MYO9B, ZNF420, SLC7A10, CEBPA, CEBPA-DT, CEBPG, HLA-E, GNL1, LRP3, RYR1, MUCL3, MIR877, ABCF1, PPP1R10, MUC22, MRPS18B, PRR3, C6orf15, CDSN, HCG27, POU5F1, TCF19, HLA-C, ZNF709,
LRCH2, ZNF433, ZNF763, TECR, ZNF491, ZNF440, NDUFA13, YJEFN3, CILP2, TSSK6, ZNF461, SUGP1, SLC25A42, SMAD4, ZNF829, AKAP8, MIR490, ZFP82, LSM14A, ZNF833P, ZNF823, GPATCH1, RHPN2, FAAP24, PSORS1C2,
PSORS1C1, ADAM5, STAG1, UPF1, ZNF563, ZNF439, ZNF441, MAU2, ADAM3A, AKAP8L, ZNF568, MIR4322, EIF3G, DNMT1, S1PR2, SNORD105, SNORD105B, P2RY11, ZNF627, SHFL, TDRD12, NUDT19, SLC7A9, RGS9BP, FOXD4L5,
HLA-L, RPP21, PSORS1C3, CHST8, ZNF20, GPR139, ZNF878, ZNF69, FGF7P6, PDCD5, LOC400684, ZNF507, DPY19L3, ZNF682, TRIM40, TRIM10, TRIM15, LPAR2, GMIP, TRIM26, PBX4, MCCD1, LINC00662, LOC100287846, LINC03103,
LOC653513, PFN1P2, NBPF9, ACP5, RDH8, ZNF653, ELOF1, PRKCSH, ODAD3, CNN1, ECSIT, ELAVL3, RGL3, EPOR, SWSAP1, ZNF625, ZNF44, ZNF788P, ZNF136, ZNF625-ZNF20, SNORD84, NFKBIL1, ATP6V1G2, NCR3, TNF,
LST1, LTB, LTA, ZNF700, UGT2B11, TSHZ3, TRIM31, ATP13A1, ZNF101, LINC00293, LINC00663, ANKRD27, POLR1H, PPP1R11, MICB, CYP4F11, TIMM29, YIPF2, TMEM205, PLPPR2, RAB3D, ANGPTL8, TMED1, MIR199A1, SLC35E1,
PLEKHF1, POP4, C19orf12, ZNF280A, SRPX, ZNF280B, LOC100505835, MIR1181, PPAN-P2RY11, PPAN, CDC37, C3P1, TYK2, ZNF253, OCRL, PEPD, PDE4A, ZNF443, PRAME, LOC648691, HERC5, HERC6, PYURF, PIGY, DDX39B,
ATP6V1G2-DDX39B, SNORD117, ZNF844, NAP1L5, FAM13A-AS1, GBE1, SPP1, TRIM39-RPP21, TRIM39, BCAS3, RNF39, PIK3CA, MACROD2, CDKN2D, ZNF414, KRI1, ATG4D, OR12D2, MIR1238, OR11A1, OR14J1, OR5V1, OR12D3, OR10C1, TRIM27,
LOC401242, LOC100129636, ZNF311, OR2W1, OR2B3, PRAM1, LINC00906, UQCRFS1, OR2J3, S1PR5, ADAMTS10, MIR638, CCDC159, KANK2, C19orf38, CARM1, ZNF536, MBD3L1, OR7G3, OR7G1, MUC16, OR1M1, OR7G2, MRPL4, ICAM1,
COL5A3, ZGLP1, FDX2, RAVER1, ANGPTL6, FBXL12, ZNF846, OR7E24, ZNF699, ZNF559, ZNF177, ZNF559-ZNF177, ZNF812P, OR7D4, ZNF561, ZNF561-AS1, ZNF562, ZNF266, ZNF558, UBL5, OR7D2, PIN1, ZNF426, OR2Z1, ACTL9,
ZNF93, ZNF506, POM121L1P, GGTLC2, NPBWR1, HLA-B, ALKAL1, UGT2A3, AP1M2, PKD2, GC, ZNF90, HSP90AB3P, QTRT1, SLC44A2, MARCHF2, LOC644669, RAB11B, OR2H1, MIR4999, ANGPTL4, RAB11B-AS1, HNRNPM, SNAI2, TSPAN16,
SPC24, UBE2V2, DOCK6, MIR4748, URI1, AMBN, PPM1K, CYP4F2, UGT2B4, ABT1, ZNF322, ICAM5, ICAM4, ZNF121, ZNF560, GPRIN3, TIGD2, CEBPD, IBSP, MAG, GAR1, DMP1, VSTM2B, OSTC, NUDT9,
FDCSP, ODAM, MCM4, HERC3, CXCL1, LOC728040, PF4, CXCL5, CXCL6, PPBP, ALB, AFP, CXCL8, HCG18, HCG17, GABBR1, HLA-F, UBD, OR11H1, PCMTD1, LOC554223, HCG4, HSD17B11, ILF3-DT, LINC01216,
ZNF391, ZNF204P, ZNF184, VN1R10P, ZNF165, ZSCAN12P1, POM121L2, OR2B6, MAS1L, CXCL3, PPBPP2, ZKSCAN4, ZSCAN26, NKAPL, KANK3, ZSCAN9, TOB2P1, ZKSCAN3, SCAND3, ZSCAN31, GPX5, ZSCAN12, ZSCAN23, HLA-G, DUSP22,
MYO1F, DCK, MUC7, CLXN, NKX6-1, LOC441025, RRH, SNRPD1, LINC01012, DNM2, PPDPFL, UTP3, JCHAIN, ENAM, TENM1, MIR1270, WDFY3-AS2, PRSS16, OR2B2, ZNF486, H4C9, H2BC11, H2BC12, H2AC12, H2AC11,
MIR3143, LOC285819, HMGN4, HCG11, BTN1A1, BTN2A3P, BTN2A2, H3C8, H2BC10, BTN3A2, H4C7, H4C6, H3C7, H2BC9, ETNPPL, H2AC4, SULT1B1, CEP89, OLFM2, ICAM3, CABS1, H3C12, H2BC17, H2AC17, MEPE,
CFI, CSN2, CSN1S1, HTN1, HTN3, DSPP, CSN1S2BP, PRR27, STATH, H2AC2P, SLC17A4, SLC17A1, SPARCL1, KAAG1, MRS2, RPL34, PITX2, PPP3CA-DT, ENPEP, BTN3A3, HDGFL1, SGMS2, CYP2U1, PF4V1, COX18,
NRSN1, DNAJB14, H2AZ1, LOC256880, DAPP1, DDIT4L, LAMTOR3, MOG, ZFP57, ZNF430, ZKSCAN8, KLHL8, HSD17B13, GATAD2A, EPGN, NAA11, GK2, ZSCAN16, ALDH5A1, CXCL2, GPX6, PGBD1, AREG, HLA-J, NPNT,
ESCO1, LOC100270746, GRSF1, OPRPN, H1-5, H2AC16, H3C10, LOC100131289, H2BC13, H2BC14, H2AC13, H2AC14, H4C11, H4C12, H2BC15, H2AC15, ADH7, MTTP, TRMT10A, C4orf17, CDS1, LRIT3, MIR320C1, MIR3684, EIF4E,
MIR1-2, MIR133A1, METAP1, AIMP1, DCUN1D4, CISD2, CHRM2, LEF1-AS1, SEC24B-AS1, ZNF85, LOC349160, SULT1E1, H4C8, BTN3A1, H1-2, H4C2, H3C2, H1-1, H4C1, H3C1, SLC17A2, TRIM38, HCG22, H4C13, H3C11,
UGT2B7, CSN1S2AP, H2BC1, H2AC1, CXCL9, CXCL10, SLC17A3, CDKL2, PPEF2, ACOT13, TDP2, C6orf62, SLC39A8, SDAD1, NAAA, RB1CC1, SOWAHB, CXCL11, CMAHP, SNCA-AS1, SCGN, MMRN1, HADH, SLC4A4, AFM,
IFITM4P, LINC01015, MIR5705, ILF3, SPATA18, SGCB, BTC, LRRC66, EREG, PAQR3, ZNF626, BMP2K, DLG2, MIR4451, ADH1B, FAM241A, TIFA, AP1AR, BDH2, ADH1A, PCNAP1, ADH5, ADH4, ODAPH, RCHY1,
THAP6, GIMD1, MIB1, FOXD4L3, ZNG1E, MIR1243, ART3, ARSJ, STBD1, NUP54, SCARB2, H1-3, PLA2G12A, CASP6, GMNN, SNORD32B, OR2H2, CENPE, PAPSS1, CCNG2, USO1, HLA-F-AS1, RASSF6, MRPL1, WDFY3,
NEUROG2, INTS12, KIAA0319, PARM1, PRDM8, ANXA3, ADH6, ABHD3, SLC9B2, SLC9B1, MIR302D, MIR302A, MIR302B, MIR302C, MIR367, LARP7, H1-6, H4C3, HFE, SEC24B, ZNF726, RIPOR2, H3C6, LOC100506746, MIR4450,
WDR88, C4orf36, MOB1B, SLC10A6, SRD5A3-AS1, SRD5A3, ENOPH1, HNRNPDL, TMEM150C, TTTY11, LINC00575, COQ2, HPSE, BMP3, USP46, PRL, GREB1L, RASGEF1B, CCNI, SEPTIN11, NBAT1, G3BP2, NPFFR2, MANBA, CNOT6L,
ZNF493, LOC641367, TACR3, ZNF100, LINC00664, LINC00989, LNX1-AS1, AMTN, PCAT4, FGF5, CSN3, CXXC4, LOC100507053, ZGRF1, CCHCR1, MIR1973, SNCA, HAVCR1P1, LINC01061, H2BC4, H2AC6, GUCD1, SNRPD3, SMARCA5, GUSBP5,
PLAC8, MIR575, HCG9, TMEM165, SPATA31C1, PRKDC, APOBEC3C, SOX4, PDCL2, SLC25A37, RASL11B, NOAZFP, IL15, EMCN, RUFY3, PRKG2, ZNF708, NFKB1, TPMT, NHLRC1, ID4, H2BC8, H2AC8, RPL21P44, ANKRD20A4P,
LINC01094, SNHG8, NDST3, SNORA24, SEC14L2, CCDC157, KIAA1656, RNF215, MTFP1, UGT2A2, GSTCD, TRAM1L1, ANTXR2, LINC00240, ZNF681, HELQ, MRPS18C, GPAT3, ABRAXAS1, NMU, ZNF317, DKK2, PCDH18, LEF1, TMPRSS11A,
UGT8, MIR577, GNRHR, UBA6-DT, COL25A1, FAM47E-STBD1, ADORA2A, UBA6, ZNF254, POM121L10P, ANKRD17, MIR4449, SNORA26, DANCR, BCRP3, GGT1, LRRC75B, COPS4, SEC31A, FAM13A, THAP9-AS1, THAP9, MCUB, OSM, POLR1HASP,
SMIM43, ANXA5, PP12613, CASTOR1, ZNF43, LIF, SF3A1, C22orf46P, ERVFRD-1, SNU13, SMIM13, RNU6-35P, CLOCK, TBC1D10A, ERVMER34-1, LINC01618, FAM8A1, GYPA, RNF144B, ELMOD2, UCP1, CLGN, ADH1C, CXCL13, ZNF738,
MORC2-AS1, KDM1B, HHIP, HHIP-AS1, EPHA5-AS1, H4C5, H4C4, H3C4, H2BC6, H2BC7, H2AC7, MMAA, C4orf51, CHIC2, BTN2A1, CEP135, NUP153, KIF13A, MTHFD2L, GPLD1, FIP1L1, MORC2, UGT2A1, LNX1-AS2, OR2J2,
METTL14, CEP170P1, ANKRD50, FAT4, MIR2054, SLC35E4, SEC14L4, SDC4P, HSPA4L, PLK4, DEK, SEC14L3, SEC14L6, TCN2, PES1, SLC25A31, INTU, MIR3200, ALPK1, TOP1P2, PIWIL3, RPSA2, TEF, POM121L9P, EGF,
TBCK, ZC3H7B, UBE2D3, RBM24, YTHDC1, FTLP10, TMPRSS11B, TMPRSS11BNL, USP38, TMPRSS11GP, UQCR10, ASCC2, TOB2, PHF5A, ST18, CHADL, ZNF98, ZNF729, CT45A1, STAP1, SPIDR, ARLN, ZNF492, GOLGA2P9, FABP2,
MYOZ2, SMR3A, LOC100130357, MTMR3, LOC645513, APOBEC3D, NUDT6, CD24, ZNF208, CCNA2, EXOSC9, ELOVL2, C4orf33, MIR548A1, L3MBTL2, TECRL, CRACD, SHROOM3, DUX4L7, NOL7, RANBP9, SIRT5, TBC1D7, TBC1D9, UPB1,
SCOC-AS1, SCOC, SPRY1, TET2, H1-4, GSX2, JADE1, CSDC2, PMM1, POLR3H, ARHGEF38-IT1, TMEM14B, MAK, XRCC6, DESI1, ACO2, RNF182, PRSS12, PCDH10, SMR3B, ROCK1, ABHD18, MFSD8, SUSD2, SNX29,
ZNF676, DUSP18, GAL3ST1, FGF2, HORMAD2, GATA6, OSBP2, TMEM170B, GGT5
